Apus apus: curated Gene Ontology annotations
Source: UniProt-GOA
Evidence codes: ISS sequence or structural similarity

mitochondrial inner membrane (cellular component, GO:0005743)
- MT-CYB (Cytochrome b): located in, ISS
